histone H3R17 arginine deiminase activity
Rattus norvegicus, Gene Ontology annotations

Catalysis of the reaction: H2O + histone H3 L-arginyl (position 17)= histone H3 L-citrullyl (position 17) + NH4+, resulting in histone H3 citrullination at position 17.

Identifier: GO:0140797
Synonyms: H3-R17 citrullination; histone H3-R17 arginine deiminase activity; histone-arginine deiminase activity (H3-R17 specific)
Parent terms: is a histone H3 arginine deiminase activity
Aspect: molecular function
Evidence codes: ISO sequence orthology

Genes annotated directly (1):
- Padi4 (peptidyl arginine deiminase 4): enables, ISO
